Organism: Rattus norvegicus
Source: Enrichr library MoTrPAC 2023
Set type: genes responding to endurance training in rat tissues
Resource: https://motrpac-data.org/

Down-regulated or lower (14):
- AABR07061022.2
- AC129815.1
- Ap1m2 (adaptor related protein complex 1 subunit mu 2)
- C5h1orf210 (similar to human chromosome 1 open reading frame 210)
- Foxa1 (forkhead box A1)
- Gsta3 (glutathione S-transferase alpha 3)
- LOC103690173
- Luzp2 (leucine zipper protein 2)
- Nkx2-1 (NK2 homeobox 1)
- Plat (plasminogen activator, tissue type)
- RF00100
- Sftpa1 (surfactant protein A1)
- Sftpd (surfactant protein D)
- Slc5a1 (solute carrier family 5 member 1)

Gene set: T99-Vena-Cava Female 4W
